phosphatidylinositol-3,5-bisphosphate phosphatase activity
Mus musculus, Gene Ontology annotations

Catalysis of the reaction: 1-phosphatidyl-1D-myo-inositol 3,5-bisphosphate + H2O = 1-phosphatidyl-1D-myo-inositol phosphate + phosphate.

Identifier: GO:0106018
Parent terms: is a phosphatidylinositol bisphosphate phosphatase activity
Child terms with annotated genes: phosphatidylinositol-3,5-bisphosphate 5-phosphatase activity (3); phosphatidylinositol-3,5-bisphosphate 3-phosphatase activity (10)
Aspect: molecular function
Evidence codes: IBA biological aspect of ancestor; IEA electronic annotation; ISO sequence orthology

Genes annotated directly (3):
- Mtmr6 (myotubularin related protein 6): enables, IBA; IEA; ISO
- Mtmr7 (myotubularin related protein 7): enables, IBA
- Sacm1l (SAC1 suppressor of actin mutations 1-like (yeast)): enables, ISO

Further genes annotated to more specific terms (11):
Mtmr3, Mtmr2, Mtm1, Synj2, Inpp5e, Mtmr1, Mtmr4, Ptprq, Fig4, Synj1, Mtmr14
